Organism: Homo sapiens
Source: Gene Ontology annotations
Aspect: molecular function
Evidence codes: EXP inferred from experiment; IDA direct assay; IEA electronic annotation

Genes annotated directly (1):
- SAMHD1: enables, EXP PMID:22056990; EXP PMID:22069334; IDA PMID:23601106; EXP PMID:24217394; 8 more

GO term: deoxynucleoside triphosphate hydrolase activity
Catalysis of the reaction: dNTP + H2O = 2'-deoxynucleoside + H+ + triphosphate.
Identifier: GO:0106375
Parent terms: is a triphosphoric monoester hydrolase activity
